Organism: Homo sapiens
Source: GenCC gene-disease validity submissions

Genes (1):
- ARL2BP (ARF like GTPase 2 binding protein): strong (autosomal recessive, Labcorp Genetics (formerly Invitae)) PMID:23849777 PMID:27790702; definitive (autosomal recessive, G2P) PMID:23849777 PMID:27790702; strong (autosomal recessive, PanelApp Australia) PMID:23849777 PMID:27790702

Disease: retinitis pigmentosa with or without situs inversus
Identifier: MONDO:0014186
